Zfp9
Mus musculus, miEAA, miRTarBase mature

microRNAs (9):
mmu-let-7b-5p mmu-miR-30a-5p mmu-miR-30b-5p mmu-miR-30c-5p mmu-miR-30d-5p mmu-miR-30e-5p mmu-miR-329-3p mmu-miR-362-3p mmu-miR-384-5p
